Organism: Mus musculus
Source: miEAA, GO Annotations indirect mature

microRNAs (24):
mmu-miR-10a-5p, mmu-miR-10b-5p, mmu-miR-1187, mmu-miR-1195, mmu-miR-126a-5p, mmu-miR-139-5p, mmu-miR-1905, mmu-miR-3082-5p, mmu-miR-3089-5p, mmu-miR-339-5p, mmu-miR-431-5p, mmu-miR-466a-5p, mmu-miR-466b-5p, mmu-miR-466c-5p, mmu-miR-466d-5p, mmu-miR-466e-5p, mmu-miR-466i-5p, mmu-miR-466k, mmu-miR-466l-5p, mmu-miR-466o-5p, mmu-miR-466p-5p, mmu-miR-669e-5p, mmu-miR-706, mmu-miR-804

microRNA set: glutamine-fructose-6-phosphate transaminase (isomerizing) activity (GO:0004360)
